# Gastritis

Organism: Homo sapiens
Source: Harmonizome dataset DisGeNET Gene-Disease Associations
Set type: disease
Association: gene-disease associations curated from genetic association studies
Measurement: genetic association by data aggregation from genome-wide association and other genetic association studies

A stomach disease that is an inflammation of the lining of the stomach. (Human Disease Ontology, DOID_4029)

Genes (267):
CASP1, LYZ, RBM45, PTGDR2, NR0B2, SELL, DUOX2, IFNG, IL4, NFE2L2, DUOX1, CBLIF, STAT3, CAPG, DEFB4A, ADIPOQ, KRAS, DEFA5, AGT, GAST, CAV1, MMP9, IL27, CCL5, CHST2,
ITGAX, RTL10, TNF, ABCB6, CDH1, TBC1D9, SMUG1, BAG1, MUC16, HNF4A, IL10, RB1, IRF4, SLPI, FOXP3, TP53, MMP2, IL32, VEGFA, RETN, NFKBIA, TLR4, CSF2, LILRB1, AFP,
FUT2, STAT1, CDX1, IL21, PTGS2, SOCS3, DEFB4B, MDH2, FKBP4, MMP7, PRTN3, SKIC2, SUB1, SMOX, RPP14, MMP3, SETD2, CHIT1, TLR9, CD14, LGALS1, SELE, ENTPD1, FCGR3A, GATA6,
LAMA1, ICAM1, VTCN1, ARID1A, IL11, CASP10, EBI3, CACNA1E, CYP2C19, APEX1, ADGRL2, GTF2H4, PTGDS, DEFB1, CYP2C9, NOX1, MBL2, S100A9, TNFRSF1A, UGT1A6, CAT, RIPK1, NFKB1, ABCB1, SIGLEC8,
ATN1, CLASP1, DEFB103B, CCR6, NFKB2, ABCC1, ATP12A, LAMTOR2, GHRH, MUC5AC, HSPD1, TLR2, TGFB1, PDX1, G3BP2, SMO, JUND, CDK2AP2, DECR1, BMAL1, PRKCD, LCT, HDGF, SPART, BCL10,
SST, KITLG, MAPK3, CD69, L1TD1, IREB2, IL22, ADGRL1, PTGS1, TFRC, TERT, NOS2, IL33, IL6, MUC1, S100A8, CD44, IL7, CYP3A4, CD46, EGFR, HLA-DRB1, IL17D, LRBA, PLCE1,
RNF43, TFF2, IL6ST, HSPA5, FTL, MADCAM1, HLA-DPB1, PROM1, PSIP1, SKIC3, JUNB, KRT20, LTBR, CXCL10, TIPE2, FAS, HPGDS, IL18, SOD2, IL1B, ODC1, ANXA1, MBD3, CXCL8, NOD2,
CD274, UCN, REM1, FLT4, CXCR5, MT-CO2, ABL1, VEGFD, REG4, CDX2, LIF, IL17A, ARG1, COMMD3-BMI1, CYBA, POLR1H, POU5F1, AICDA, IGH, HIF1A, MDM2, SIRT2, TP53INP1, SF3B6, HGF,
BMI1, CLIP4, SERPINE1, FOSB, CCL20, LRPPRC, SPP1, CHIA, A4GNT, RABEP2, GKN1, LEP, RASGRP1, FCGR3B, S100A2, ATP4B, FOS, HLA-DPA1, TSLP, PITX1, HMOX1, NT5E, SHH, KCNH2, MLH1,
TXN, GRN, PSCA, IL18R1, IL1RN, IL23A, CDKN2A, ELMO1, FUT4, MIP, IL1A, HSPA14, JUN, IL15, MPO, SERPINB2, TRAF1, TFF1, MYDGF, GHRL, KLF5, TGM2, CRH, MSC, ACE,
DMBT1, NOD1, FCER2, NOXO1, CCKBR, FASLG, KDM1A, LGR5, ADAM9, CD177, VDR, PPARG, MMP10, SOX9, ATP4A, CCL2, MSH2

Link: https://www.disgenet.org/browser/0/1/0/C0017152
